Organism: Homo sapiens
Source: Harmonizome dataset GO Biological Process Annotations 2015
Set type: biological process

Genes (2953):
A2M, AAAS, ABAT, ABCA1, ABCA10, ABCA12, ABCA13, ABCA2, ABCA3, ABCA4, ABCA5, ABCA6, ABCA7, ABCA8, ABCA9, ABCB1, ABCB10, ABCB11, ABCB4, ABCB5, ABCB6, ABCB7, ABCB8, ABCB9, ABCC1,
ABCC10, ABCC11, ABCC12, ABCC2, ABCC3, ABCC4, ABCC5, ABCC6, ABCC8, ABCC9, ABCD1, ABCD2, ABCD3, ABCD4, ABCG1, ABCG2, ABCG4, ABCG5, ABCG8, ABL2, ABRA, ACACA, ACACB, ACE, ACHE,
ACKR3, ACO1, ACR, ACSL1, ACSL3, ACSL4, ACSL6, ACTN1, ACTN2, ACTN4, ACTR2, ACTR3, ACVR2B, ADA, ADAMTS8, ADCY1, ADCY2, ADCY3, ADCY4, ADCY5, ADCY6, ADCY7, ADCY8, ADCY9, ADCYAP1,
ADGB, ADHFE1, ADIPOQ, ADM, ADORA1, ADORA2A, ADORA3, ADRA1A, ADRA2A, ADRB2, AFM, AGAP3, AGR2, AGRN, AGT, AGTR2, AGXT, AHCYL1, AIM2, AIP, AKAP12, AKAP3, AKAP5, AKAP6, AKR1C1,
AKR1C3, AKR1C4, AKT1, AKT2, AKTIP, ALB, ALDH5A1, ALDOA, ALMS1, ALOX15, ALS2, AMN, AMPH, ANK1, ANK2, ANK3, ANKFY1, ANKH, ANKRD13C, ANKRD27, ANKRD50, ANO1, ANO10, ANO2, ANO3,
ANO4, ANO5, ANO6, ANO7, ANO8, ANO9, ANXA1, ANXA11, ANXA2, ANXA3, ANXA6, AOC1, AOC3, AP1B1, AP1G1, AP1M1, AP1M2, AP1S1, AP1S2, AP1S3, AP2A1, AP3B1, AP3B2, AP3D1, AP3M1,
AP3M2, AP3S1, AP3S2, AP4M1, AP5B1, AP5M1, AP5S1, AP5Z1, APBA1, APLN, APOA1, APOA2, APOA5, APOB, APOBEC1, APOBR, APOC1, APOC2, APOC3, APOC4, APOD, APOE, APOF, APOH, APOL1,
APOL2, APOL3, APOL4, APOL5, APOL6, APOLD1, APOM, APOO, APP, APRT, AQP1, AQP10, AQP11, AQP2, AQP3, AQP4, AQP5, AQP6, AQP7, AQP8, AQP9, ARCN1, ARF1, ARFGAP1, ARFGAP3,
ARFGEF1, ARFGEF2, ARFRP1, ARHGAP21, ARHGAP44, ARHGEF2, ARHGEF9, ARL1, ARL2, ARL2BP, ARL3, ARL4C, ARL4D, ARL6, ARL6IP1, ARL6IP5, ARMC1, ARRB1, ARRB2, ARSB, ARV1, ASIC1, ASIC2, ASIC3, ASIC4,
ASIC5, ASIP, ASPM, ATCAY, ATG14, ATG3, ATG4A, ATG4B, ATG4C, ATG4D, ATL2, ATL3, ATOX1, ATP10A, ATP10B, ATP10D, ATP11A, ATP11B, ATP11C, ATP12A, ATP13A1, ATP13A2, ATP13A3, ATP13A4, ATP13A5,
ATP1A1, ATP1A2, ATP1A3, ATP1A4, ATP1B1, ATP1B2, ATP1B3, ATP1B4, ATP2A1, ATP2A2, ATP2A3, ATP2B1, ATP2B2, ATP2B3, ATP2B4, ATP2C1, ATP2C2, ATP4A, ATP4B, ATP5F1A, ATP5F1B, ATP5F1C, ATP5F1D, ATP5F1E, ATP5MC1,
ATP5MC2, ATP5MC3, ATP5ME, ATP5MF, ATP5MG, ATP5MGL, ATP5PB, ATP5PD, ATP5PF, ATP5PO, ATP6AP1, ATP6AP1L, ATP6V0A1, ATP6V0A2, ATP6V0A4, ATP6V0B, ATP6V0C, ATP6V0D1, ATP6V0D2, ATP6V0E1, ATP6V0E2, ATP6V1A, ATP6V1B1, ATP6V1B2, ATP6V1C1,
ATP6V1C2, ATP6V1D, ATP6V1E1, ATP6V1E2, ATP6V1F, ATP6V1G1, ATP6V1G2, ATP6V1G3, ATP6V1H, ATP7A, ATP7B, ATP8A1, ATP8A2, ATP8B1, ATP8B2, ATP8B3, ATP8B4, ATP9A, ATP9B, AURKB, AURKC, AVP, AVPR2, AXL, AZGP1,
AZIN2, BAAT, BAG4, BAIAP3, BAK1, BAX, BBS1, BBS12, BBS2, BBS4, BBS5, BBS7, BCAP29, BCAP31, BCL2, BCL3, BCL6, BDKRB2, BDNF, BECN1, BECN2, BEST1, BEST2, BEST3, BEST4,
BET1, BET1L, BHLHA15, BICD1, BICD2, BICDL1, BID, BLOC1S1, BLOC1S2, BLOC1S3, BLOC1S4, BLOC1S5, BLOC1S6, BLZF1, BMAL1, BRAF, BRPF3, BRSK1, BRSK2, BSG, BSND, BSPRY, BTK, BTN3A1, BTN3A2,
BUB3, C2CD4A, C2CD4B, C2CD5, CA1, CA12, CA13, CA14, CA2, CA3, CA4, CA5A, CA5B, CA6, CA7, CA9, CACFD1, CACHD1, CACNA1A, CACNA1B, CACNA1C, CACNA1D, CACNA1E, CACNA1F, CACNA1G,
CACNA1H, CACNA1I, CACNA1S, CACNA2D1, CACNA2D2, CACNA2D3, CACNA2D4, CACNB1, CACNB2, CACNB3, CACNB4, CACNG1, CACNG2, CACNG3, CACNG4, CACNG5, CACNG6, CACNG7, CACNG8, CAD, CADPS, CALCR, CALCRL, CALHM1, CALHM2,
CALHM3, CALHM4, CALHM5, CALHM6, CALR, CALU, CAMK2A, CAMK2B, CAMK2G, CAMSAP3, CANX, CAP1, CAPN3, CARTPT, CASK, CASQ1, CASQ2, CASR, CATSPER1, CATSPER2, CATSPER3, CATSPER4, CAV1, CAV3, CBLB,
CBLIF, CBLN1, CBLN4, CCDC22, CCDC93, CCHCR1, CCKBR, CCL19, CCL21, CCL3, CCL5, CCL8, CCN2, CCNB1, CCND1, CCR1, CCR5, CCR7, CCS, CCT8L2, CD14, CD2, CD209, CD24, CD300LG,
CD302, CD36, CD4, CD40LG, CD63, CD9, CD93, CDC23, CDC37, CDC42, CDC42SE1, CDC42SE2, CDC50A, CDC50B, CDC7, CDCA5, CDCA8, CDH1, CDH17, CDH23, CDK16, CDK2, CDK5, CDK5RAP2, CDKN1B,
CDO1, CDX2, CEACAM4, CEBPE, CELSR2, CENPA, CENPE, CEP131, CEP20, CEP350, CEP43, CEP55, CEP57, CEP57L1, CERK, CERT1, CETP, CFD, CFHR4, CFL1, CFTR, CHAMP1, CHAT, CHCHD4, CHERP,
CHGA, CHI3L1, CHIC2, CHKA, CHM, CHMP1A, CHMP1B, CHMP2A, CHMP2B, CHMP4A, CHMP4B, CHMP4C, CHMP5, CHMP6, CHMP7, CHP1, CHRFAM7A, CHRM1, CHRM3, CHRM5, CHRNA1, CHRNA10, CHRNA2, CHRNA3, CHRNA4,
CHRNA5, CHRNA6, CHRNA9, CHRNB1, CHRNB2, CHRNB3, CHRNB4, CHRND, CHRNE, CHRNG, CHUK, CILK1, CKLF, CLASP1, CLASP2, CLCA1, CLCA2, CLCA4, CLCC1, CLCN1, CLCN2, CLCN3, CLCN4, CLCN5, CLCN6,
CLCN7, CLCNKA, CLCNKB, CLDN10, CLDN15, CLDN16, CLEC4M, CLIC1, CLIC2, CLIC3, CLIC4, CLIC5, CLIC6, CLINT1, CLIP1, CLIP3, CLN3, CLN8, CLNS1A, CLTA, CLTC, CLU, CLUH, CNGA1, CNGA2,
CNGA3, CNGA4, CNGB1, CNGB3, CNIH4, CNNM1, CNNM2, CNNM3, CNNM4, CNTN2, CNTNAP1, COA6, COG1, COG2, COG3, COG4, COG5, COG6, COG7, COMMD1, COMMD3, COMMD9, COPA, COPB1, COPB2,
COPE, COPG1, COPG2, COPS5, COPZ1, CORO1A, CORO1C, COX10, COX11, COX15, COX17, COX18, COX4I1, COX4I2, COX5A, COX5B, COX6A1, COX6A2, COX6B1, COX6B2, COX6C, COX7A1, COX7A2, COX7A2L, COX7B,
COX7B2, COX7C, COX8A, COX8C, COXFA4, CP, CPE, CPLANE2, CPLX1, CPLX2, CPLX3, CPLX4, CPT1A, CPT1B, CPT2, CPTP, CRABP2, CRACR2A, CRACR2B, CRB3, CREB1, CREB3L2, CRHBP, CRHR1, CROT,
CRYM, CSE1L, CSF2, CSN2, CSN3, CSNK1A1, CSNK1A1L, CTNNB1, CTNS, CUBN, CUL3, CUL5, CUTC, CXADR, CXCL10, CXCL8, CXCR1, CXCR2, CYB561, CYB5A, CYB5R4, CYBB, CYBRD1, CYCS, CYGB,
CYP27B1, CYP7A1, CYP7B1, CYSLTR1, CYTH3, DAG1, DBN1, DCLK1, DCTN1, DCTN2, DDC, DDIT3, DDOST, DDR1, DENND1A, DENND2A, DENND3, DENND4C, DENND5A, DERL1, DERL2, DHODH, DISP1, DLG1, DLG2,
DLG3, DLG4, DLGAP5, DMAC2L, DMTN, DNAJA3, DNAJC19, DNAJC5, DNAJC6, DNLZ, DNM1, DNM2, DOC2A, DOC2B, DOCK2, DOK7, DOP1B, DPP10, DPP6, DPY30, DPYSL2, DRD1, DRD2, DRD3, DRD4,
DTNBP1, DUSP16, DVL1, DYNC1H1, DYNC1I1, DYNC2H1, DYNLT1, EBP, EDN1, EDN3, EDNRA, EDNRB, EEA1, EGF, EGR2, EHD1, EHD2, EHD3, EHD4, EIF2AK3, EIF5A, EIF6, ELANE, ELMO3, ELMOD1,
ELMOD2, ELMOD3, EMB, EMP2, ENG, ENPP1, ENPP3, ENTR1, EPB41L3, EPG5, EPS15, EQTN, ERBB4, ERBIN, ERC1, ERGIC1, ERO1A, ERP29, ESPL1, ESYT1, ESYT2, ESYT3, ETV5, EVI5, EXOC1,
EXOC2, EXOC3, EXOC3L1, EXOC3L2, EXOC3L4, EXOC5, EXOC7, EYA1, EZR, F11R, F13A1, F2R, F2RL1, F5, F8, FABP1, FABP3, FABP5, FABP6, FAF1, FAM3B, FBLN5, FBXO7, FCER1A, FCER1G,
FCGRT, FCHO2, FERMT2, FFAR1, FFAR4, FGA, FGB, FGF10, FGF13, FGF2, FGF7, FGF9, FGFR2, FGG, FHIP1B, FIS1, FKBP1A, FKBP1B, FKBP4, FLNA, FLNB, FLVCR1, FLVCR2, FMN2, FN1,
FNBP1L, FOLR1, FOLR2, FOLR3, FOXB1, FOXP1, FTH1, FTHL17, FTL, FTMT, FURIN, FXN, FXYD1, FXYD2, FXYD3, FXYD4, FXYD5, FXYD7, FYB1, FYCO1, FYN, FYRD1, FZD4, G3BP2, G6PC1,
G6PC2, G6PC3, GAA, GABARAP, GABARAPL2, GABRA1, GABRA2, GABRA3, GABRA4, GABRA5, GABRA6, GABRB1, GABRB2, GABRB3, GABRD, GABRE, GABRG1, GABRG2, GABRG3, GABRP, GABRQ, GABRR1, GABRR2, GABRR3, GAD1,
GAD2, GAL, GAR1, GAS6, GATA2, GATA3, GBF1, GC, GCC1, GCC2, GCGR, GCK, GCKR, GCNT3, GDAP1, GET3, GFER, GH1, GHRH, GHRHR, GHRL, GHSR, GIPC1, GJA1, GJA10,
GJA3, GJA4, GJA5, GJA8, GJB2, GJB3, GJC1, GJC2, GJD2, GJD3, GLE1, GLRA1, GLRA2, GLRA3, GLRA4, GLRB, GLS, GLS2, GLTP, GLUL, GM2A, GNPTAB, GOLGA1, GOLGA3, GOLGA4,
GOLGA5, GOLGA7, GOLPH3, GOPC, GOSR1, GOSR2, GOT2, GP2, GPAA1, GPAM, GPAT4, GPD1, GPHN, GPIHBP1, GPLD1, GPM6A, GPR119, GPR143, GPR155, GPR158, GPRASP1, GPSM2, GRB2, GRIA1, GRIA2,
GRIA3, GRIA4, GRID1, GRID2, GRIK1, GRIK2, GRIK3, GRIK4, GRIK5, GRIN1, GRIN2A, GRIN2B, GRIN2C, GRIN2D, GRIN3A, GRIN3B, GRK2, GRK3, GRK4, GRM2, GRM4, GRM7, GRPEL1, GRPEL2, GSK3B,
GSN, GUCA1B, GUCA2B, GUK1, GULP1, GYPA, HABP4, HAP1, HAS2, HBB, HBD, HBE1, HBG1, HBG2, HBM, HBQ1, HBZ, HCK, HCN1, HCN2, HCN3, HCN4, HDAC6, HDLBP, HEPH,
HEPHL1, HES1, HFE, HGF, HGS, HGSNAT, HHEX, HIF1A, HIKESHI, HK1, HK2, HK3, HMGXB4, HMOX1, HMOX2, HNF1A, HNF1B, HOMER3, HOOK1, HOOK2, HOOK3, HPN, HPS1, HPS4, HPS6,
HPX, HRG, HRH2, HRH3, HSP90AA1, HSPA4, HSPA5, HSPA8, HSPA9, HTR1B, HTR2A, HTR2B, HTR2C, HTR3A, HTR3B, HTR3C, HTR3D, HTR3E, HTT, HVCN1, HYAL2, IBTK, ICA1, ICAM5, ICMT,
IFNG, IFT122, IFT140, IFT20, IFT27, IFT43, IFT46, IFT52, IFT54, IFT56, IFT57, IFT70A, IFT70B, IFT74, IFT81, IGF1, IGF2, IL10, IL1RAPL1, IL1RN, IL6, ILDR2, ING1, INHBA, INPP5K,
INS, INSC, IP6K2, IPCEF1, IPO11, IPO13, IPO5, IPO7, IPO9, IREB2, IRF8, ITGA2B, ITGA4, ITGAL, ITGAV, ITGB1, ITGB1BP1, ITGB2, ITGB3, ITGB7, ITPR1, ITPR2, ITPR3, ITSN1, JAGN1,
JAK2, JAK3, JHY, JPH1, JPH2, JPH3, JPH4, JSRP1, JUN, JUP, KATNB1, KCNA1, KCNA10, KCNA2, KCNA3, KCNA4, KCNA5, KCNA6, KCNA7, KCNAB1, KCNAB2, KCNAB3, KCNB1, KCNB2, KCNC1,
KCNC2, KCNC3, KCNC4, KCND1, KCND2, KCND3, KCNE1, KCNE2, KCNE3, KCNE4, KCNE5, KCNF1, KCNG1, KCNG2, KCNG3, KCNG4, KCNH1, KCNH2, KCNH3, KCNH4, KCNH5, KCNH6, KCNH7, KCNH8, KCNIP1,
KCNIP2, KCNIP3, KCNIP4, KCNJ1, KCNJ10, KCNJ11, KCNJ12, KCNJ13, KCNJ14, KCNJ15, KCNJ16, KCNJ2, KCNJ3, KCNJ4, KCNJ5, KCNJ6, KCNJ8, KCNJ9, KCNK1, KCNK10, KCNK12, KCNK13, KCNK15, KCNK16, KCNK17,
KCNK18, KCNK2, KCNK3, KCNK4, KCNK5, KCNK6, KCNK7, KCNK9, KCNMA1, KCNMB1, KCNMB2, KCNMB3, KCNMB4, KCNN1, KCNN2, KCNN3, KCNN4, KCNQ1, KCNQ2, KCNQ3, KCNQ4, KCNQ5, KCNS1, KCNS2, KCNS3,
KCNT1, KCNT2, KCNU1, KCNV1, KCNV2, KDELR1, KDELR2, KDELR3, KIF13A, KIF13B, KIF14, KIF16B, KIF18A, KIF1A, KIF1B, KIF1C, KIF22, KIF2C, KIF3A, KIF3B, KIF3C, KIF4A, KIF5A, KIF5B, KIF5C,
KIFAP3, KIFBP, KIFC1, KISS1R, KIT, KLC1, KLC2, KLC3, KLF15, KLHL12, KLHL20, KLHL3, KLRF2, KNG1, KNL1, KPNA1, KPNA2, KPNA3, KPNA4, KPNA5, KPNA6, KPNA7, KPNB1, KRT18, LACRT,
LAMP1, LAMP2, LASP1, LAT, LAT2, LATS1, LAX1, LBP, LCA5, LCAT, LCK, LCN1, LCN12, LCN2, LCP2, LDLR, LDLRAP1, LEFTY2, LEP, LGI3, LHFPL5, LILRB1, LIN7A, LIN7B, LIN7C,
LIPC, LIPG, LLGL1, LLGL2, LMAN1, LMAN2, LMAN2L, LMBRD1, LMF1, LMNA, LMTK2, LONP2, LOXHD1, LRBA, LRP1, LRP4, LRP6, LRPPRC, LRRC26, LRRC38, LRRC4, LRRC52, LRRC55, LRRC8A, LRRC8B,
LRRC8C, LRRC8D, LRRC8E, LRRK2, LRRTM4, LRSAM1, LTBP2, LTBP4, LTF, LY6E, LYN, LYST, M6PR, MACF1, MADCAM1, MAFA, MAGI2, MAGT1, MAL, MAOA, MAP1B, MAP1S, MAP2K1, MAP4, MAP7,
MAPK1, MAPK9, MAPT, MARCO, MB, MC4R, MCL1, MCM3AP, MCOLN1, MCOLN2, MCOLN3, MCU, MCUB, MCUR1, MDFI, MECP2, MED1, MEF2A, MELTF, MERTK, MFF, MFN2, MFSD1, MFSD2A, MFSD6,
MFSD8, MGARP, MGRN1, MIA3, MICAL3, MICALL1, MICALL2, MICU1, MICU2, MILR1, MIP, MITD1, MKKS, MLC1, MLH1, MLPH, MMGT1, MMP7, MMRN1, MOAP1, MOGAT2, MON2, MORC3, MOS, MPC1,
MPC1L, MPC2, MPPE1, MREG, MRGPRX2, MRPL18, MRS2, MS4A12, MS4A2, MSR1, MSTO1, MT-ATP6, MT-ATP8, MT-CO1, MT-CO2, MT-CO3, MT-CYB, MT3, MTERF4, MTM1, MTMR6, MTTP, MTX1, MTX2, MTX3,
MUSK, MXI1, MYADM, MYB, MYC, MYH10, MYH9, MYL12A, MYO10, MYO18A, MYO1B, MYO1C, MYO1D, MYO1F, MYO1G, MYO5A, MYO5B, MYO6, MYO7A, NAGPA, NALCN, NAPA, NAPG, NBAS, NBEA,
NBEAL2, NCBP2, NCF1, NCKIPSD, NCOA1, NCS1, NDC1, NDC80, NDE1, NDEL1, NDUFA13, NDUFA9, NECAB3, NECTIN1, NEDD4, NEDD4L, NEFL, NEFM, NEURL1, NEUROD1, NFATC1, NFKBIA, NFKBIE, NFKBIL1, NGB,
NHERF1, NHERF4, NIN, NIPA1, NIPA2, NIPAL1, NIPAL2, NIPAL3, NIPAL4, NISCH, NKD2, NLGN1, NLGN2, NLRC4, NLRP3, NMB, NMD3, NME7, NMU, NMUR1, NMUR2, NNT, NOC2L, NOD2, NOL3,
NOL6, NOP58, NOTCH1, NOTCH2, NOX1, NOX5, NPC1, NPC1L1, NPC2, NPFF, NPPB, NPR1, NPR3, NPTX1, NPY, NPY2R, NR1H3, NR1I2, NR5A1, NRBP1, NRXN1, NRXN2, NRXN3, NSF, NSMAF,
NTRK2, NUMA1, NUP107, NUP133, NUP153, NUP155, NUP160, NUP188, NUP205, NUP210, NUP214, NUP35, NUP37, NUP42, NUP43, NUP50, NUP54, NUP58, NUP62, NUP85, NUP88, NUP93, NUP98, NUS1, NUSAP1,
NUTF2, NXF1, NXF3, NXT1, OAZ3, OCA2, OGA, OLFM2, OPA1, OPHN1, OPRD1, OPRM1, OPTN, OR1D2, ORAI1, ORAI3, OS9, OSBP, OSBP2, OSBPL10, OSBPL11, OSBPL1A, OSBPL2, OSBPL3, OSBPL5,
OSBPL6, OSBPL7, OSBPL8, OSBPL9, OSTM1, OTOF, OXTR, P2RX1, P2RX2, P2RX3, P2RX4, P2RX5, P2RX6, P2RX7, P2RY1, P2RY12, P2RY4, P2RY6, PABPN1, PACS1, PACS2, PACSIN1, PAFAH1B1, PAK1, PALM,
PAM16, PAN3, PANX1, PANX2, PANX3, PARD3, PARK7, PAX6, PCLO, PCM1, PCSK4, PCSK5, PCSK6, PCSK9, PCTP, PCYOX1, PDCD6IP, PDE2A, PDGFA, PDGFB, PDIA2, PDIA3, PDIA4, PDIA6, PDPN,
PDX1, PDZD11, PDZK1, PEA15, PECAM1, PEX1, PEX10, PEX12, PEX13, PEX14, PEX16, PEX19, PEX2, PEX26, PEX3, PEX5, PEX5L, PEX6, PEX7, PF4, PFN1, PGAP1, PHAX, PHETA1, PHETA2,
PHIP, PI4K2A, PICALM, PICK1, PIEZO1, PIEZO2, PIGR, PIGW, PIK3C2A, PIK3C3, PIK3CD, PIK3CG, PIK3R1, PIK3R4, PIKFYVE, PINX1, PIP5K1A, PIP5K1C, PITPNA, PITPNB, PITPNC1, PITPNM1, PITPNM3, PKD1, PKD1L1,
PKD1L2, PKD1L3, PKD2, PKD2L1, PKD2L2, PKDREJ, PLA2G10, PLA2G1B, PLA2G3, PLA2G4A, PLA2G4F, PLA2G5, PLAT, PLCD4, PLCG2, PLCZ1, PLD2, PLD4, PLEK, PLEKHA8, PLEKHF1, PLG, PLIN2, PLLP, PLN,
PLP2, PLTP, PML, PMPCA, PMPCB, PNLIP, PNP, PNPLA8, PNPT1, POFUT3, POLA2, POLDIP3, POLR2D, POLR2M, POM121, POU2F2, PPARA, PPARD, PPARG, PPAT, PPBP, PPFIA1, PPFIA2, PPFIA3, PPFIA4,
PPIA, PPIL2, PPP1R10, PPP3CA, PPP3CB, PPT1, PPY, PRAF2, PREB, PRELID1, PRELID2, PRELID3A, PRELID3B, PRF1, PRICKLE1, PRKAA2, PRKAB2, PRKACA, PRKACB, PRKACG, PRKAG2, PRKAG3, PRKAR1A, PRKAR1B, PRKAR2A,
PRKAR2B, PRKCB, PRKCE, PRKCI, PRKCZ, PRKD1, PRKG2, PRKN, PRL, PRLR, PROS1, PRSS12, PSAP, PSEN1, PSEN2, PSMD10, PSRC1, PTCH1, PTGER3, PTGES2, PTPRC, PTPRN, PTTG1IP, PUM1, RAB10,
RAB11A, RAB11B, RAB11FIP1, RAB11FIP2, RAB11FIP3, RAB11FIP5, RAB12, RAB13, RAB14, RAB15, RAB17, RAB1A, RAB1B, RAB25, RAB26, RAB27A, RAB27B, RAB29, RAB2A, RAB31, RAB32, RAB33B, RAB34, RAB35, RAB37,
RAB38, RAB3A, RAB3B, RAB3C, RAB3D, RAB3IP, RAB40A, RAB40AL, RAB40B, RAB40C, RAB41, RAB43, RAB4B, RAB5A, RAB5B, RAB5C, RAB6A, RAB6B, RAB6C, RAB7A, RAB7B, RAB8A, RAB8B, RAB9A, RAB9B,
RABGEF1, RAC1, RACGAP1, RAD21L1, RAE1, RAF1, RALA, RAMP1, RAMP2, RAMP3, RAN, RANBP17, RANBP2, RANGRF, RAP2A, RAPGEF2, RAPGEF4, RAPGEF6, RAPSN, RARA, RARB, RARG, RASA3, RASEF, RASGRP1,
RASSF9, RB1, RBM22, RBP4, RBPJ, RBSN, REEP2, RELN, REP15, RER1, RERE, REST, RFT1, RFTN1, RFTN2, RGP1, RGPD1, RGPD2, RGPD3, RGPD4, RGPD8, RHAG, RHBG, RHCE, RHCG,
RHD, RHOB, RHOBTB3, RHOD, RHOT1, RHOT2, RIC1, RILP, RIMS1, RIMS2, RIMS3, RIMS4, RINT1, RNF126, RNF19B, ROPN1B, RP2, RPAIN, RPGR, RPH3A, RPH3AL, RPL10, RPL10A, RPL11, RPL12,
RPL13, RPL13A, RPL14, RPL15, RPL18, RPL18A, RPL19, RPL21, RPL22, RPL23, RPL23A, RPL24, RPL26, RPL26L1, RPL27, RPL27A, RPL28, RPL29, RPL3, RPL30, RPL31, RPL32, RPL34, RPL35, RPL35A,
RPL36, RPL36A, RPL37, RPL37A, RPL38, RPL39, RPL3L, RPL4, RPL41, RPL5, RPL6, RPL7, RPL7A, RPL8, RPL9, RPLP0, RPLP1, RPLP2, RPN1, RPN2, RPS10, RPS11, RPS12, RPS13, RPS14,
RPS15, RPS15A, RPS16, RPS17, RPS18, RPS19, RPS2, RPS20, RPS21, RPS23, RPS24, RPS25, RPS27, RPS27A, RPS28, RPS29, RPS3, RPS3A, RPS4X, RPS4Y1, RPS5, RPS6, RPS7, RPS8, RPS9,
RPSA, RRS1, RTN2, RTP3, RTP4, RXRA, RXRB, RXRG, RYR1, RYR2, RYR3, S100A12, S100A13, S100A6, SAMM50, SAR1B, SARAF, SCAMP1, SCAMP2, SCAMP3, SCAMP5, SCARA5, SCARB1, SCARB2, SCFD1,
SCG2, SCG3, SCIN, SCN10A, SCN11A, SCN1A, SCN1B, SCN2A, SCN2B, SCN3A, SCN3B, SCN4A, SCN4B, SCN5A, SCN7A, SCN8A, SCN9A, SCNN1A, SCNN1B, SCNN1D, SCNN1G, SCO1, SCO2, SCP2, SCRIB,
SCRN1, SCRN2, SCRN3, SCT, SCYL1, SCYL2, SDAD1, SDCBP, SDF4, SEC11A, SEC11C, SEC13, SEC22A, SEC22B, SEC22C, SEC23A, SEC23B, SEC24A, SEC24B, SEC24C, SEC24D, SEC31A, SEC61A1, SEC61B, SEC61G,
SEC62, SEC63, SEH1L, SELENOK, SELENOS, SELP, SERINC1, SERINC2, SERINC3, SERINC5, SERPINA1, SERPINA5, SERPINA7, SERPINE1, SERPINE2, SERPINF2, SERPING1, SESN2, SFTPA1, SFXN1, SFXN2, SFXN3, SFXN4, SFXN5, SGK1,
SGK2, SGO1, SGSM2, SGSM3, SH3BP4, SH3D19, SH3GL2, SH3PXD2B, SHANK1, SHANK3, SHROOM2, SIDT1, SIDT2, SIGMAR1, SIX2, SIX3, SLC10A1, SLC10A2, SLC10A3, SLC10A4, SLC10A5, SLC10A6, SLC10A7, SLC11A1, SLC11A2,
SLC12A1, SLC12A2, SLC12A3, SLC12A4, SLC12A5, SLC12A6, SLC12A7, SLC12A8, SLC12A9, SLC13A1, SLC13A2, SLC13A3, SLC13A4, SLC13A5, SLC14A1, SLC14A2, SLC15A1, SLC15A2, SLC15A3, SLC15A4, SLC15A5, SLC16A1, SLC16A10, SLC16A11, SLC16A12,
SLC16A13, SLC16A14, SLC16A2, SLC16A3, SLC16A4, SLC16A5, SLC16A6, SLC16A7, SLC16A8, SLC16A9, SLC17A1, SLC17A2, SLC17A3, SLC17A4, SLC17A5, SLC17A6, SLC17A7, SLC17A8, SLC17A9, SLC18A1, SLC18A2, SLC18A3, SLC18B1, SLC19A1, SLC19A2,
SLC19A3, SLC1A1, SLC1A2, SLC1A3, SLC1A4, SLC1A5, SLC1A6, SLC1A7, SLC20A1, SLC20A2, SLC22A1, SLC22A10, SLC22A11, SLC22A12, SLC22A13, SLC22A14, SLC22A15, SLC22A16, SLC22A17, SLC22A2, SLC22A20P, SLC22A23, SLC22A24, SLC22A25, SLC22A3,
SLC22A4, SLC22A5, SLC22A6, SLC22A7, SLC22A8, SLC22A9, SLC23A1, SLC23A2, SLC23A3, SLC24A1, SLC24A2, SLC24A3, SLC24A4, SLC24A5, SLC25A1, SLC25A10, SLC25A11, SLC25A12, SLC25A13, SLC25A14, SLC25A15, SLC25A16, SLC25A17, SLC25A18, SLC25A19,
SLC25A20, SLC25A21, SLC25A22, SLC25A23, SLC25A24, SLC25A25, SLC25A26, SLC25A28, SLC25A29, SLC25A3, SLC25A30, SLC25A31, SLC25A32, SLC25A33, SLC25A36, SLC25A37, SLC25A4, SLC25A40, SLC25A41, SLC25A42, SLC25A43, SLC25A44, SLC25A45, SLC25A47, SLC25A48,
SLC25A5, SLC25A6, SLC26A1, SLC26A10P, SLC26A11, SLC26A2, SLC26A3, SLC26A4, SLC26A5, SLC26A6, SLC26A7, SLC26A8, SLC26A9, SLC27A1, SLC27A2, SLC27A4, SLC27A5, SLC27A6, SLC28A1, SLC28A2, SLC28A3, SLC29A1, SLC29A2, SLC29A3, SLC29A4,
SLC2A1, SLC2A10, SLC2A11, SLC2A12, SLC2A13, SLC2A14, SLC2A2, SLC2A3, SLC2A4, SLC2A5, SLC2A6, SLC2A7, SLC2A8, SLC2A9, SLC30A1, SLC30A10, SLC30A2, SLC30A3, SLC30A4, SLC30A5, SLC30A6, SLC30A7, SLC30A8, SLC30A9, SLC31A1,
SLC31A2, SLC32A1, SLC33A1, SLC33A2, SLC34A1, SLC34A2, SLC34A3, SLC35A1, SLC35A2, SLC35A3, SLC35A4, SLC35A5, SLC35B1, SLC35B2, SLC35B3, SLC35B4, SLC35C1, SLC35D1, SLC35D2, SLC35D3, SLC35F3, SLC35G1, SLC36A1, SLC36A2, SLC36A3,
SLC36A4, SLC37A1, SLC37A2, SLC37A3, SLC37A4, SLC38A1, SLC38A10, SLC38A11, SLC38A2, SLC38A3, SLC38A4, SLC38A5, SLC38A6, SLC38A7, SLC38A8, SLC38A9, SLC39A1, SLC39A10, SLC39A11, SLC39A12, SLC39A13, SLC39A14, SLC39A2, SLC39A3, SLC39A4,
SLC39A5, SLC39A6, SLC39A7, SLC39A8, SLC39A9, SLC3A1, SLC3A2, SLC40A1, SLC41A1, SLC41A2, SLC41A3, SLC43A1, SLC43A2, SLC43A3, SLC44A1, SLC44A2, SLC44A3, SLC44A4, SLC44A5, SLC45A3, SLC46A1, SLC46A2, SLC46A3, SLC47A1, SLC47A2,
SLC48A1, SLC49A3, SLC4A1, SLC4A10, SLC4A11, SLC4A2, SLC4A3, SLC4A4, SLC4A5, SLC4A7, SLC4A8, SLC4A9, SLC50A1, SLC51A, SLC51B, SLC52A1, SLC52A2, SLC52A3, SLC5A1, SLC5A10, SLC5A11, SLC5A12, SLC5A2, SLC5A4, SLC5A5,
SLC5A6, SLC5A7, SLC5A8, SLC5A9, SLC60A1, SLC60A2, SLC61A1, SLC66A1, SLC67A1, SLC67A2, SLC6A1, SLC6A11, SLC6A12, SLC6A13, SLC6A14, SLC6A15, SLC6A16, SLC6A17, SLC6A18, SLC6A19, SLC6A2, SLC6A20, SLC6A3, SLC6A4, SLC6A5,
SLC6A6, SLC6A7, SLC6A8, SLC6A9, SLC71A1, SLC71A2, SLC75A1, SLC7A1, SLC7A10, SLC7A11, SLC7A13, SLC7A14, SLC7A2, SLC7A3, SLC7A4, SLC7A5, SLC7A6, SLC7A7, SLC7A8, SLC7A9, SLC8A1, SLC8A2, SLC8A3, SLC8B1, SLC9A1,
SLC9A2, SLC9A3, SLC9A4, SLC9A5, SLC9A6, SLC9A7, SLC9A8, SLC9A9, SLC9B1, SLC9B2, SLC9C1, SLC9C2, SLC9D1, SLCO1A2, SLCO1B1, SLCO1B3, SLCO1C1, SLCO2A1, SLCO2B1, SLCO3A1, SLCO4A1, SLCO4C1, SLN, SMAD2, SMDT1,
SMPD3, SMURF1, SNAP23, SNAP25, SNAP29, SNAPIN, SNCA, SNCG, SNF8, SNPH, SNUPN, SNX1, SNX16, SNX17, SNX18, SNX19, SNX2, SNX27, SNX3, SNX33, SNX4, SNX5, SNX6, SNX8, SNX9,
SOAT1, SOAT2, SOD1, SORBS1, SORL1, SORT1, SPAG4, SPAG9, SPARC, SPAST, SPCS1, SPCS2, SPCS3, SPDL1, SPESP1, SPG7, SPIRE1, SPIRE2, SPNS1, SPNS2, SPNS3, SPRN, SPRY1, SPRY2, SPTBN1,
SPTBN4, SPTBN5, SPX, SQSTM1, SRC, SRCIN1, SRGN, SRI, SRP14, SRP19, SRP54, SRP68, SRP72, SRP9, SRPRA, SRPRB, SSNA1, SSR1, SSR2, SSR3, SSR4, SSX2IP, STAM, STAM2, STAR,
STARD10, STARD3, STARD4, STARD5, STARD6, STAT3, STAT5A, STAT5B, STATH, STEAP1, STEAP1B, STEAP2, STEAP3, STEAP4, STIM1, STIM2, STOML2, STON2, STRA6, STRADA, STRADB, STX10, STX11, STX12, STX16,
STX17, STX18, STX1A, STX2, STX4, STX5, STX6, STX8, STXBP1, STXBP2, STXBP3, STXBP4, STXBP5, STXBP5L, STYX, SUFU, SUMO1, SUN1, SUN2, SUN3, SUN5, SUPT7L, SURF1, SURF4, SV2A,
SV2B, SV2C, SVBP, SVOP, SVOPL, SYCN, SYK, SYN1, SYN2, SYN3, SYNDIG1, SYNE1, SYNE2, SYNE3, SYNGAP1, SYNGR1, SYNGR2, SYNJ1, SYNJ2BP, SYS1, SYT1, SYT10, SYT11, SYT12, SYT13,
SYT14, SYT16, SYT17, SYT2, SYT3, SYT4, SYT5, SYT6, SYT7, SYT8, SYT9, SYTL1, SYTL2, SYTL3, SYTL4, SYTL5, TACC3, TACR2, TAF3, TAF7, TAF8, TAOK2, TAP1, TAP2, TAPBP,
TBC1D10A, TBC1D10B, TBC1D10C, TBC1D14, TBC1D17, TBC1D20, TBC1D5, TBCCD1, TBCD, TBX3, TC2N, TCF7L2, TCIRG1, TCN1, TCN2, TERB1, TESC, TEX14, TEX261, TF, TFR2, TFRC, TG, TGFB1, TGFB2,
TGFB3, TGM2, TH, THBS1, THOC2, THRA, TIMM10, TIMM10B, TIMM13, TIMM17A, TIMM17B, TIMM21, TIMM22, TIMM23, TIMM44, TIMM50, TIMM8A, TIMM8B, TIMM9, TIMP1, TINAGL1, TJP2, TLN1, TLN2, TLR2,
TMC1, TMC2, TMC3, TMC4, TMC5, TMC6, TMC7, TMC8, TMCO6, TMED10, TMED2, TMED9, TMEM115, TMEM165, TMEM266, TMEM37, TMEM38A, TMEM38B, TMEM63A, TMEM63B, TMEM63C, TMEM79, TMF1, TMSB10, TMSB4X,
TMSB4Y, TNF, TNFAIP2, TNFSF13B, TNIK, TNP2, TNPO1, TNPO3, TOB1, TOM1, TOMM20, TOMM20L, TOMM22, TOMM34, TOMM40, TOMM40L, TOMM5, TOMM6, TOMM7, TOMM70, TONSL, TOPORS, TOR1A, TP53, TP73,
TPCN1, TPCN2, TPD52, TPR, TPT1, TPTE, TPTE2, TRAF3IP2, TRAK1, TRAK2, TRAM1, TRAPPC1, TRAPPC10, TRAPPC2, TRAPPC2L, TRAPPC4, TRAPPC8, TRDN, TREM1, TRIAP1, TRIM27, TRIM36, TRIM72, TRIM9, TRIP11,
TRNT1, TRPA1, TRPC1, TRPC3, TRPC4, TRPC4AP, TRPC5, TRPC6, TRPC7, TRPM1, TRPM2, TRPM3, TRPM4, TRPM5, TRPM6, TRPM7, TRPM8, TRPS1, TRPV1, TRPV2, TRPV3, TRPV4, TRPV5, TRPV6, TSC1,
TSC2, TSC22D3, TSG101, TSPAN1, TSPO, TSPOAP1, TST, TTC21B, TTN, TTPA, TTR, TTYH1, TTYH2, TTYH3, TUB, TUBA1A, TUBA1B, TUBA1C, TUBA4A, TUBB, TUBB1, TUBB2A, TUBB2B, TUBB3, TUBB4A,
TUBB4B, TUBB6, TULP1, TUSC2, TUSC3, TWF1, TWF2, TXLNA, TXNDC5, TXNIP, TYRO3, UBA52, UBB, UBC, UBE2O, UBE2Q1, UBE3A, UCHL1, UCN, UCP1, UCP2, UCP3, UGT8, ULK1, UMPS,
UNC119, UNC119B, UNC13A, UNC13B, UNC13C, UNC13D, UNC79, UNC80, UPK3A, UPRT, UQCR10, UQCR11, UQCRC1, UQCRFS1, UQCRH, UQCRQ, USE1, USF2, USO1, USP6NL, UVRAG, UXT, VAMP1, VAMP2, VAMP3,
VAMP4, VAMP5, VAMP7, VAMP8, VAPA, VAPB, VCL, VCP, VDAC1, VDAC2, VDAC3, VDR, VEGFA, VEGFB, VEGFC, VEGFD, VGF, VIP, VIPAS39, VLDLR, VMP1, VPS13A, VPS13C, VPS13D, VPS16,
VPS25, VPS26A, VPS26B, VPS28, VPS29, VPS35, VPS35L, VPS36, VPS37A, VPS37B, VPS37C, VPS37D, VPS41, VPS4A, VPS4B, VPS51, VPS53, VPS54, VPS9D1, VTA1, VTCN1, VTI1A, VTI1B, VWF, WAS,
WASHC1, WASHC2A, WASHC2C, WASHC4, WASHC5, WASL, WDFY3, WDFY4, WDR1, WDR19, WDR35, WFS1, WHAMM, WNK1, WNK4, WNT7A, WRN, WWP1, XBP1, XCL1, XCR1, XDH, XK, XPO1, XPO5,
XPO6, XPO7, XPOT, YES1, YKT6, YWHAB, YWHAE, YWHAG, YWHAQ, YWHAZ, ZACN, ZC3H11A, ZC3H3, ZDHHC13, ZDHHC17, ZDHHC22, ZDHHC23, ZDHHC3, ZFAND2B, ZFAND6, ZFYVE16, ZFYVE27, ZFYVE9, ZNF207, ZP2,
ZP3, ZP4, ZW10

Gene list: single-organism localization
A localization which involves only one organism. (Gene Ontology, GO_1902578)
Link: http://amigo.geneontology.org/amigo/term/GO:1902578
